lateral part of m2A
Mus musculus (genes given as human orthologs), Harmonizome dataset Allen Brain Atlas Adult Mouse Brain Tissue Gene Expression Profiles

Set type: tissue
Association: gene-tissue associations by differential expression of gene across tissues
Measurement: gene expression by in situ hybridization

High expression (167):
FAM120C, PPIL4, CCDC17, FAAP24, OR51D1, NINL, WRN, IFNA4, CECR2, NUP35, SPMIP5, RCE1, BFSP1, NEK3, OR8I2, WBP2NL, HAUS6, MAP3K13, PLCXD3, GXYLT1, SETX, RTKN2, GPR183, CIP2A, RRAS,
SLX4IP, ASGR2, TRPV6, NPHS1, VSIG10L, C19orf38, MPL, BNC2, RLIG1, ANKRD44, SUN3, ITPR3, ATPSCKMT, RGS9BP, IBSP, MSC, PCCA, KRT39, WNT5B, WASHC4, AP1S2, IL2RA, MED1, SHROOM4, ZNF469,
SARS2, TXNDC8, MMP27, FAM3B, KIZ, IL23A, ZNF182, TINF2, CEP192, PSMB9, TCEANC2, ABHD15, TTN, USP35, RNF212, DDX28, PDCD2L, SSMEM1, EXD1, LRRC61, DHX35, SNX30, CGAS, MECOM, GRPEL2,
TAS2R4, CBFB, ANGPTL4, PHAF1, NR2E1, PRDX4, AIP, DZIP3, FERMT1, ZNF226, RNASE12, PRKAG3, VAMP4, CLEC12B, PARP10, LYPD6B, TTC16, RHOH, C10orf53, ADGRG6, GKAP1, LY6G6D, DPYS, NEUROD4, DLG5,
INVS, EPHB1, IDI1, PLXNA1, PHTF1, CLDN7, CD83, IL33, PAX5, COMMD1, APOC4, ZNF692, SLC26A3, HJURP, PEDS1, CASP9, MARCHF11, S100A13, WT1, CDCA5, AP1M2, RHBDL2, MAPKAPK3, APOH, GFOD2,
IL18RAP, RPE65, RUFY1, CNOT6, SLC16A3, C1orf185, SRPK3, RWDD2A, OR4B1, CXCL2, GTPBP8, INTS3, ZNF711, SEMA7A, SEMA3F, RDX, ZDHHC12, PARP14, CDC7, PLSCR5, TRIM7, HSF4, NFKBIB, RXRG, HTR2C,
MCAM, CUBN, FBXO25, SPATA33, LMLN, TERF2IP, RPS8, SHROOM2, BTNL9, UBE2E1, GIMAP6, IL38, NT5C1A, GKN2, SLC2A2, TUFM, LARP4

Low expression (223):
DMBT1, PHF21B, ARL15, ARF6, LRRD1, IL6R, LCLAT1, OR1S1, GALNT7, ACMSD, UCP2, TAF12, DPYD, DAZ2, PYROXD2, MCM4, PCIF1, CIMIP4, PGBDF, IRAK1BP1, CDC20, SULT1C2, SPMIP8, HBP1, FANCG,
C20orf173, ERI1, TMEM247, SIM1, MAGEB1, MATN2, HARS2, SOCS6, CEP57L1, ZNF616, C1orf210, APLF, WDR86, MACIR, ACER1, QRFP, SWSAP1, WDR27, AUNIP, SYT8, MYH3, REG1A, ZNF14, TGFBR2, NUBPL,
LY6G5B, YBX1, DSCAM, KLHL15, AAR2, SETDB2, STON1, TSSK4, MFRP, IZUMO1, AQR, NT5DC2, GLTPD2, FXYD1, ARHGAP25, GRHL1, NPBWR1, FARS2, DLGAP3, L3HYPDH, ACTN4, UFSP1, APOF, KRT31, SHISA2,
LOC100129924, ACSL4, NR2C2AP, CCT6B, BRICD5, ZNF208, HAUS1, HEATR6, SARDH, SLC75A1, ZBTB35, GJA8, ZCCHC9, NRAS, JPT2, STRC, SEC31B, ZNF865, CXCR1, SLA2, CIMIP5, FCGBP, ABHD17C, TRPC6, GABPB2,
ZFP82, GALNT4, ADAMTS18, RBP4, SPATA31G1, OTOR, ZBTB22, LOC100130301, ZSCAN10, ALKBH1, SEC16B, PWP1, EFL1, GSX2, PADI1, OR1B1, STK3, IQCE, PON3, AIF1, BAIAP2L2, SLC10A1, LARP1, CMPK1, EPPIN,
ACOT1, SLC30A4, CAMK1G, BSX, CLCA4, DDAH2, FEZF1, XKR9, FGF8, THNSL2, SLC51B, LAIR1, INAVA, SLC33A2, LRRC55, MOV10L1, CCDC54, KIF11, RFC1, PCDHA7, DPPA4, PTS, TRIR, HSF2, UNC119B,
MORN2, FGF16, PRSS38, C5AR2, UGT2B7, ABHD5, HOXB3, EHD2, CD226, PLIN1, ARPC5, ARSK, SRBD1, FYB2, AZIN1, HOXD13, ANKDD1B, WFDC8, AMER3, LOC101929327, TEX26, GRAP2, TMEM114, NUCB2, ICE2,
HTR3A, CFLAR, BRME1, NMT2, CCND2, FOXR1, DERA, YAP1, CPXCR1, C1QTNF7, CCDC185, COMMD2, DCPH1, C10orf62, FANK1, CYB5R4, QRICH1, CRYM, NUF2, TRAM2, OR9Q1, VPS16, POC1A, PKN2, WEE2,
PPFIA2, BPIFA2, DLGAP5, AK4, CSNK1G3, SAPCD2, GET4, C1QB, ACVR1C, PSMD8, BHLHA15, CCDC68, TAS2R41, PPEF2, TPM3, ARMH1, ADI1, ELF4, PI4K2B, RGS1, IFT70A, FBXO42, FILIP1
